Organism: Homo sapiens
Source: Harmonizome dataset GeneRIF Biological Term Annotations
Set type: biological term
Association: gene-biological term associations from literature-supported statements describing functions of genes
Measurement: association by literature curation

Genes (27):
- ADRB2 (adrenoceptor beta 2)
- ALPL (alkaline phosphatase, biomineralization associated)
- AMELX (amelogenin X-linked)
- AR (androgen receptor)
- BRCA1 (BRCA1 DNA repair associated)
- CD40LG (CD40 ligand)
- CYP2C9 (cytochrome P450 family 2 subfamily C member 9)
- CYP4F2 (cytochrome P450 family 4 subfamily F member 2)
- DEAF1 (DEAF1 transcription factor)
- DTNBP1 (dystrobrevin binding protein 1)
- ENAM (enamelin)
- HLA-DQA1 (major histocompatibility complex, class II, DQ alpha 1)
- HLA-DQB1 (major histocompatibility complex, class II, DQ beta 1)
- HLA-DRB1 (major histocompatibility complex, class II, DR beta 1)
- IFNG (interferon gamma)
- IL23R (interleukin 23 receptor)
- KRT7 (keratin 7)
- KRT8 (keratin 8)
- MAOA (monoamine oxidase A)
- MIR21 (microRNA 21)
- MTHFR (methylenetetrahydrofolate reductase)
- NRG1 (neuregulin 1)
- PTEN (phosphatase and tensin homolog)
- RECK (reversion inducing cysteine rich protein with kazal motifs)
- RETN (resistin)
- TFIP11 (tuftelin interacting protein 11)
- VKORC1 (vitamin K epoxide reductase complex subunit 1)

Set: p002
